# GO0042326 negative regulation of phosphorylation

Organism: Mus musculus
Source: miEAA, miRWalk GO mature

microRNAs (28):
mmu-miR-101a-3p mmu-miR-101b-3p mmu-miR-106b-5p mmu-miR-124-3p mmu-miR-130a-3p mmu-miR-17-5p mmu-miR-195a-5p mmu-miR-199a-5p mmu-miR-19a-3p mmu-miR-19b-3p mmu-miR-20a-5p mmu-miR-223-3p mmu-miR-291a-3p mmu-miR-291b-3p mmu-miR-294-3p mmu-miR-295-3p mmu-miR-301b-3p mmu-miR-302d-3p mmu-miR-30e-5p mmu-miR-31-5p mmu-miR-340-5p mmu-miR-34a-5p mmu-miR-449a-5p mmu-miR-503-5p mmu-miR-758-3p
mmu-miR-7b-5p mmu-miR-9-5p mmu-miR-93-5p
